NFKB1 (nuclear factor kappa B subunit 1)
Homo sapiens, ChEA3 tissue library, circulatory

Content: genes co-expressed with the factor in samples of this tissue

Co-expressed genes (300):
TIFA, PMAIP1, AC092933.4, RP11-34P1.2, TREM2, CD52, DUSP2, TRBC1, PCDHGA10, IL23A, CD8A, FTLP15, HCST, HLA-DRB5, RPS23P8, ICAM4, GADD45G, CCL4, CTB-63M22.1, GZMH, GPR84, ZCCHC10, FOSB, PLEK, CCL20,
HCAR2, EOMES, CTD-2027G2.1, RPS27P27, BIRC3, APOC1P1, AL354828.2, HLA-DRB3, AL691477.1, IGHVII-30-43, AP000687.1, RBM48, SELENOK, ALOX5AP, CHURC1-FNTB, BCL2A1, H3-3B, AC007881.4, NAMPTP1, CXCL2, MRNIP, THAP2, CH17-8C20.5, CCR5, LY96,
IL2RB, CXCL8, CWC25, HLA-DRB1, G0S2, IL1RN, HLA-DRA, CST7, CXCL3, RP11-804M7.1, RIOK1, AC111200.2, CTD-2062F14.2, MGC2752, CCL3, NR4A2, FTLP5, TMEM52B, RPL3P4, ATF3, FTH1P10, RP11-157G21.2, APOBEC3H, RP11-566K19.12, RP11-434J24.2,
MTCO1P40, HSPE1P4, RBM22P2, TIMM8BP2, MPZL3, TNFSF14, TRGC1, FGR, MAP1LC3B2, RP11-546B8.3, ID2, SLAMF1, CDH18, CCRL2, AC074019.2, RPL36AL, HSPA6, TRAC, LCK, PRF1, CCDC174, CFHR1, PILRA, SIRT1, RP11-435P24.2,
RP11-134F2.7, GMFG, NFKBIA, TBX21, DIRAS2, RP11-208P4.1, RGS17P1, RAMAC, AQP9, HSPE1P7, COXFA4L3, GPR183, FRMPD1, MTND1P23, CHMP1B, CPVL, COXFA4P2, ATP5F1EP2, TRBC2, NACA3P, RP11-175B9.3, COX17P1, ZFAND2A, LEKR1, CCL3L3,
IGSF6, RSRC2, RP11-40C6.2, PLAUR, FTLP14, FOS, FTLP8, FTH1P11, RP11-360D2.2, TRGC2, ING3, RP11-331G2.6, CCL5, FAM161B, B2M, SLAMF7, TMEM176B, RP11-953B20.2, SGPP2, TIGIT, KLF6, CCDC152, CD96, FCER1G, BNIP3P28,
TRAT1, HNRNPA1P40, NBPF19, RPL21P7, BEND2, CCL4L2, CTRC, GMPSP1, PIK3R5, STX11, RPL6P27, CLVS1, KRT10, IZUMO2, FTH1P4, RP11-118F2.2, TYROBP, AC013429.4, AC009302.2, CH17-472G23.2, DUSP10, ICOS, ARHGAP9, CEP164P1, UBE2D1,
RP11-75L1.2, CCR7, UBBP1, CDC42SE2, GNG5P3, WHAMM, RP11-631M6.2, GZMB, TPT1P1, FAM133DP, PA2G4P4, ELOBP1, RP11-283C24.2, IL18, MED15P9, CASP1, DYDC1, ATP6V0D2, RP11-153I24.5, RP11-397E7.2, UTS2, RP11-347J14.4, LGALS2, MATK, KLF10,
RP3-399J4.2, RPS6P20, KLRB1, TMPRSS7, AIF1, COX7A2P2, MTCO2P22, IL2RG, SAT1, RP11-126M14.1, CDH3, SH2D1A, CD3G, HAMP, RPL5P28, HCAR3, HSPE1P3, RP11-583F2.1, BTG1, CA2, GPR171, TNFAIP8, CRTAM, AC079354.6, AC073325.2,
RP11-115D7.3, BICDL1, MAST1, PCDH11X, SEC62, CD3D, RP11-10G12.2, DNAAF1, LPAL2, ZRSR2, HLA-DMA, HLA-DPB1, CTD-2014B16.2, SYF2, RP11-692N5.2, RP5-1056L3.3, NBPF9, BCL2L15, CD83, LRRC69, ISG20, INGX, NLRP3, CTD-2583A14.1, RP11-543P15.1,
ACSL6, APOC1, LY86, TMEM70, S100A9, BAZ1A, TRAPPC2B, RP13-228J13.6, DDX18, TMEM35B, TXNP1, GCH1, MMP9, SNRPFP1, RP11-486A14.1, AC004824.1, AC004824.2, ZNF567, PRDM1, APOBEC3G, STAT4, CLDND1, YPEL5, SAMSN1, NEUROD1,
PPIL4, RP5-837J1.1, RP11-325E5.4, CHIC2, FUT6, AK6, GADD45B, MISFA, WIPF3, MIR9-1HG, RP4-570O12.2, APOC2, RP11-606M12.1, WTAP, PSMA6P2, DOK2, FGD3, FRG2, RPL34P23, PKD2L2, MYT1L, UBBP4, CXCL16, RP11-345J4.6, RP3-423B22.5
